Organism: Homo sapiens
Source: Harmonizome dataset TargetScan Predicted Conserved microRNA Targets
Set type: microRNA
Association: target gene-microRNA associations predicted using conserved miRNA seed sequences
Measurement: association by computational motif search

Genes (161):
CCDC34, NDRG3, AP1S3, GPC6, CNKSR2, DAD1, EXTL3, TSGA10, PHF21A, GRIK2, PTP4A1, SCYL2, PRKCI, LMO4, FAM241A, NWD2, FAM20B, NUP98, FAM53C, FBXL20, LIN28A, TRIM46, RUSF1, DOCK5, SUFU,
SBNO1, EDEM3, SRGAP3, ZBTB7B, ARHGAP44, ATRNL1, MBOAT2, SEMA6B, TCF20, GTF2I, COL5A3, CACNG8, PDE7B, VPS37B, ABCA1, MST1R, PAX6, CHD2, CADM4, TBC1D14, FOXP3, TMEM86A, QKI, INTS2, HYCC2,
FRAT2, STAG2, LZTS1, SHISA9, PWWP3B, CEBPG, CBX5, CRHR2, PPP1R9B, ZNF770, VPS53, HUWE1, AREL1, NNAT, ELAVL3, LOXL4, SPRED1, RPS6KA6, DLG2, PITPNM2, ACVRL1, ZBTB18, NCOR1, KCTD20, CD164,
PRTG, SH3GLB1, ELAPOR2, TRIM39, SOX6, VAPB, KMT5B, UBE2G1, RNASEH2C, ZNF207, TTBK1, SPPL3, CTDSP2, CCDC92, KLHDC10, NLGN2, EGFR, PXT1, C1orf52, DDX3X, PLPPR2, KLF12, ZDHHC5, NUP50, MYO1D,
ETV6, CACNA2D2, MIDEAS, NPTXR, PDE4D, BBS9, SNTB2, SSX2IP, CPNE5, ANAPC16, TMOD2, LIMCH1, RPS6KA3, SSH2, PAPOLG, SOS1, C6orf120, NSFL1C, TSPAN11, ANKRD52, ZNFX1, ATF7, PFN2, ATP1B2, ARID2,
MYH10, MIB1, IPCEF1, SH3TC2, NUCKS1, ZDHHC14, PEG10, LSAMP, SZRD1, GALNT10, ZNF385A, BEND4, AMMECR1, PRKCA, KCMF1, PTCH1, SP2, LARP1, USP47, TTC9, LUC7L3, MAP3K3, PLXNA2, SMPD3, DVL3,
LOC100507462, DCX, USP46, TRIM66, NECTIN1, TRIQK, RIMKLA, TMEM127, ZNF275, SH3PXD2A, CCDC97

Set: hsa-miR-3622b-5p
Link: http://www.targetscan.org/cgi-bin/targetscan/vert_70/targetscan.cgi?mirg=hsa-miR-3622b-5p
